# HeadandNeck_Zanation04_5genes

Organism: Homo sapiens
Source: GeneSigDB
Tissue: Head and Neck Cancer
Study organism: Human
Platform: Agilent_Human1_cDNA
Source paper: PMID 15523429, Table11

Table 1. Gene differences in raft and monolayer HNSCC paired analysis to compare the phenotypic and gene expression differences in monolayer and tri-dimensional cultures systems. There were 4 positively and 1 negatively regulated genes in the raft samples. Gene names and ID are shown along with the fold change between the raft versus monolayer paired samples.

Genes (4):
CCN2, PLA2G4A, MMP3, MMP1
